BCL7C (Homo sapiens): relations recorded in MSigDB transcription factor motif sets

BCL7C has its expression controlled by HNF1A; LEF1; MAX; MYC; MYCN; SP1; ZBTB14.